Set: ACROSOMAL VESICLE
Organism: Homo sapiens
Source: Enrichr library COMPARTMENTS Curated 2025
Set type: proteins located in a subcellular compartment
Resource: https://compartments.jensenlab.org/Search

Genes (76):
- ACR (acrosin)
- ACRBP (acrosin binding protein)
- ACRV1 (acrosomal vesicle protein 1)
- ACTL7A (actin like 7A)
- ACTL9 (actin like 9)
- CABS1 (calcium binding protein, spermatid associated 1)
- CATSPER3 (cation channel sperm associated 3)
- CATSPER4 (cation channel sperm associated 4)
- CCDC136 (coiled-coil domain containing 136)
- CCDC62 (coiled-coil domain containing 62)
- CFAP119 (cilia and flagella associated protein 119)
- CFAP65 (cilia and flagella associated protein 65)
- CT55 (cancer/testis antigen 55)
- CXADR (CXADR cell adhesion molecule)
- CYLC1 (cylicin 1)
- DKKL1 (dickkopf like acrosomal protein 1)
- DPEP3 (dipeptidase 3)
- DYNLT4 (dynein light chain Tctex-type 4)
- ENKUR (enkurin, TRPC channel interacting protein)
- EQTN (equatorin)
- FAM170B (family with sequence similarity 170 member B)
- FAM220A (family with sequence similarity 220 member A)
- GLIPR1L1 (GLIPR1 like 1)
- HYAL3 (hyaluronidase 3)
- IFT20 (intraflagellar transport 20)
- IL4I1 (interleukin 4 induced 1)
- IQCF1 (IQ motif containing F1)
- IQUB (IQ motif and ubiquitin domain containing)
- IZUMO1 (izumo sperm-oocyte fusion 1)
- IZUMO3 (IZUMO family member 3)
- KIAA1210 (KIAA1210)
- KNL1 (kinetochore scaffold 1)
- LRGUK (leucine rich repeats and guanylate kinase domain containing)
- LY6K (lymphocyte antigen 6 family member K)
- LYZL4 (lysozyme like 4)
- LYZL6 (lysozyme like 6)
- MROH2B (maestro heat like repeat family member 2B)
- OSBP2 (oxysterol binding protein 2)
- PATE4 (prostate and testis expressed 4)
- PCSK4 (proprotein convertase subtilisin/kexin type 4)
- PLA2G10 (phospholipase A2 group X)
- PPFIA3 (PPFI scaffold protein A3)
- PRKCA (protein kinase C alpha)
- PRSS37 (serine protease 37)
- PRSS55 (serine protease 55)
- RAB2B (RAB2B, member RAS oncogene family)
- RAB6A (RAB6A, member RAS oncogene family)
- SCNN1A (sodium channel epithelial 1 subunit alpha)
- SEPTIN14 (septin 14)
- SERPINA5 (serpin family A member 5)
- SLC9A8 (solute carrier family 9 member A8)
- SPACA1 (sperm acrosome associated 1)
- SPACA3 (sperm acrosome associated 3)
- SPACA4 (sperm acrosome associated 4)
- SPACA5 (sperm acrosome associated 5)
- SPACA5B (sperm acrosome associated 5B)
- SPACA7 (sperm acrosome associated 7)
- SPACA9 (sperm acrosome associated 9)
- SPAG17 (sperm associated antigen 17)
- SPAG6 (sperm associated antigen 6)
- SPAM1 (sperm adhesion molecule 1)
- SPATA1 (spermatogenesis associated 1)
- SPESP1 (sperm equatorial segment protein 1)
- SPINK2 (serine peptidase inhibitor Kazal type 2)
- TCP11 (t-complex 11)
- TCP11X2 (t-complex 11 family, X-linked 2)
- TEKT3 (tektin 3)
- TEX101 (testis expressed 101)
- TMEM190 (transmembrane protein 190)
- TMEM95 (transmembrane protein 95)
- TMPRSS12 (transmembrane serine protease 12)
- TRIM36 (tripartite motif containing 36)
- VDAC2 (voltage dependent anion channel 2)
- VPS13B (vacuolar protein sorting 13 homolog B)
- ZPBP (zona pellucida binding protein)
- ZPBP2 (zona pellucida binding protein 2)
